Organism: Homo sapiens
Source: CellMarker 2.0
Tissue: Periodontium
Condition: normal

Marker genes (1):
- FCGR3B (Fc gamma receptor IIIb): experiment (PMID 35154475)

Cell type: Neutrophil, Periodontium
Cell Ontology: CL:0000775
Papers: Single-cell RNA landscape of the osteoimmunology microenvironment in periodontitis. Theranostics 2022 (PMID 35154475)
